positive regulation of acinar cell proliferation
Mus musculus, Gene Ontology annotations

Any process that activates or increases the frequency, rate or extent of acinar cell proliferation.

Identifier: GO:1904699
Synonyms: positive regulation of acinic cell proliferation; positive regulation of acinous cell proliferation; up regulation of acinar cell proliferation; up regulation of acinic cell proliferation; up regulation of acinous cell proliferation; up-regulation of acinar cell proliferation
Parent terms: is a positive regulation of epithelial cell proliferation; is a regulation of acinar cell proliferation
Regulates: positively regulates acinar cell proliferation
Aspect: biological process
Evidence codes: IEA electronic annotation; ISO sequence orthology

Genes annotated directly (1):
- Reg1 (regenerating islet-derived 1): involved in, ISO; IEA
